# embryonic nervous system of thorax

Organism: Drosophila melanogaster
Source: Alliance of Genome Resources curated wild-type expression

The portion of the embryonic nervous system that is part of the thorax.

Genes expressed here (1):
- hth (homothorax): (embryonic stage 15, RNA in situ) PMID:9463350; (embryonic stage, in situ reporter) PMID:9463350; 5 more

Further genes annotated to more specific terms (94):
sqz, nocte, Mip, Ir76b, Gr64c, Calx, Ir47a, Gr64b, Ir52c, FMRFa, shakB, Gr43a, Gr33a, Root, eya, lbe, ap, alka, ppk23, Gr68a, sn, Ir25a, elav, Nplp1, Lk6,
shot, dac, Trhn, Ir56b, pdm2, ppk25, SerT, Ir56a, ChAT, Ir94e, VGlut, Gr22e, ple, nab, Ir67a, iav, fru, stum, Ir94h, Ir62a, cas, Mad, zfh1, dimm, Ir52d,
Gr64a, RapGAP1, Ir56d, Gr28b, Gr64e, Gr32a, dsx, Gr5a, mtt, Gr61a, Ir52b, Gr58c, CCAP, ct, Gr66a, smid, pros, ppk29, Ir7c, nompC, ham, Ir60c, Ir52a, nan, Gyc89Da,
Poxn, Pal1, Trpgamma, unc-4, Gr64f, Ir20a, Pal2, klu, rempA, Dop1R1, kn, nub, amon, Ir7a, Ir11a, Phm, svp, grh, Burs

Identifier: FBbt:00005387
Parent terms: is a tagmatic subdivision of organ system; part of embryonic thorax; part of presumptive embryonic/larval nervous system
Child terms with annotated genes: embryonic thoracic dorsal sensory organ precursor cluster (3); thoracic neuron (91)
